positive regulation of vascular wound healing
Homo sapiens, Gene Ontology annotations

Any process that increases the rate, frequency, or extent of blood vessel formation when new vessels emerge from the proliferation of pre-existing blood vessels and contribute to the series of events that restore integrity to damaged vasculature.

Identifier: GO:0035470
Parent terms: is a positive regulation of angiogenesis; is a regulation of vascular wound healing; is a positive regulation of wound healing
Regulates: positively regulates vascular wound healing
Aspect: biological process
Evidence codes: IDA direct assay; IEA electronic annotation; ISS sequence or structural similarity

Genes annotated directly (6):
- VEGFB (vascular endothelial growth factor B): involved in, IDA PMID:16109918
- XBP1 (X-box binding protein 1): involved in, IDA (occurs in endothelial cell of umbilical vein) PMID:25656649
- SMOC2 (SPARC related modular calcium binding 2): involved in, IDA (regulates o results in movement of endothelial cell of umbilical vein) PMID:16774925
- MIR451A (microRNA 451a): involved in, IDA (occurs in vascular associated smooth muscle cell; occurs in pulmonary artery) PMID:25006399
- FOXC2 (forkhead box C2): involved in, ISS; IEA
- HTN1 (histatin 1): involved in, IDA PMID:28751526
